congenital disorder of glycosylation Iaa
Danio rerio, Alliance of Genome Resources disease annotations

A congenital disorder of glycosylation I that is characterized by fibroblasts with reduced dolichol profiles and enhanced accumulation of free cholesterol and has material basis in homozygous mutation in the NUS1 gene on chromosome 6q22.

Identifier: DOID:0080553
Synonyms: CDG1AA; congenital disorder of glycosylation 1aa; congenital disorder of glycosylation type 1AA; congenital disorder of glycosylation type Iaa
Parent terms: is a congenital disorder of glycosylation type I; is a autosomal recessive disease
Evidence codes: IEA electronic annotation

Associated genes (1):
- nus1 (NUS1 dehydrodolichyl diphosphate synthase subunit): implicated via orthology, IEA based on NUS1 (Hsa)
